Gene set: TC71
Species: Homo sapiens
Database: Harmonizome dataset Achilles Cell Line Gene Essentiality Profiles
Set type: cell line
Association: gene-cell line associations by sensitivity of cell line to gene knockdown
Measurement: relative cell proliferation

Increased fitness (307):
NACA, RPSA, IL9R, KIR2DS1, TAS2R9, GNB1L, KHDRBS2, RPS15, FZD8, NACA2, ATP1A1, DCN, CACNA2D3, PCCA, TRIM45, ACTC1, NEUROD4, ARL2-SNX15, PCDHB11, SORCS3, DTX1, GPR142, SNX15, ATP13A2, OAZ1,
HIF1A, CSNK2B, GDF10, CAPN2, IL27RA, TUFT1, GPR31, PRPF38A, KIR2DS2, NME1-NME2, RAX2, OXSM, OLIG3, PACSIN1, VTI1A, PHB1, REG3A, CYP2C9, TUBGCP3, P2RY8, CX3CL1, ZNF107, DDX3X, UNKL, LEP,
ATF6, GPS1, CKAP5, DAG1, FOXE3, PEX5, DTX2, OGFOD2, HSPA9, LANCL2, KIR2DS5, FZD9, INPP5K, RPS12, PSMA1, URM1, AIFM1, HSD11B1L, LSR, PI4KAP1, HAUS1, JDP2, CXCL16, TP73, SOD3,
GPX5, POU2AF1, L3MBTL2, CD7, GUCA2A, EFNA3, LOC93432, PDIK1L, ABCA5, VPS28, MARCO, DYNC1H1, ACCS, FFAR3, ZFP62, PIK3R1, BAZ1A, GLP2R, RPP38, MDFI, RNH1, CYBRD1, HHEX, ADGRD2, SIRPA,
RNMT, UBTF, ADORA1, GALNS, QARS, NDUFB10, ABCB1, UGDH, RPS8, GCLC, POLRMT, PRKN, SP4, MAN1A2, SEMA3A, CWF19L1, IL13, IL1B, RBP4, PPP1R12A, ALG12, DNAJB11, LOC286297, RAB43, TRIM41,
CELF2, ISY1-RAB43, HMSD, SAMD4B, MAT1A, SGCB, RNASEH2A, ZNF273, ZRANB2, KRT17, KIR3DL3, GAL, POLE, RASAL1, TSHZ3, ABCA7, ABHD2, SYTL2, ITGA4, PCSK6, FOXI1, ACVRL1, RND3, SLC71A2, LPAR2,
SENP8, RBP5, C5AR1, IDH2, TLX1, NXF1, CCR10, MYCBP2, SLC30A8, RAPGEF1, SET, CCDC146, FBN2, PRCC, AGBL2, KIR3DS1, PIK3CG, BCL2L10, RPS25, PHF11, IKZF2, TUBG1, TOPBP1, RPS17, MYO1A,
GPR35, RAB40B, TUSC2, POT1, PI4KAP2, PITX3, UBE2D3, ITGB4, ODC1, CPLANE2, BTAF1, TAP2, EFHC1, CELA2B, COX8A, DLX1, CHRM4, MED13L, CDC7, PIK3CD, LRP3, ZNF490, MNX1, ZCCHC13, CDX4,
EHMT1, GUCA1A, MORC3, MICU1, FOXR1, MUSK, EIF3G, RPS11, RUVBL1, EEF2, MMP25, ETV7, TAS1R2, PTPN7, PSKH1, EPHA8, ST8SIA6, PRKCI, ABCB7, CCL14, ING2, CAMKV, SLC39A1, KARS1, LIG3,
RPS9, TPSG1, IGBP1, RHAG, DIP2A, NF1, RAB36, GOPC, PBX1, QTRT2, PRICKLE4, GPX4, FAU, SSRP1, ACTN4, CDH3, TSHZ1, PSMD5, GRIN1, MSL2, POLDIP3, NAT10, H3C8, RASL10A, KPNA3,
MASTL, PLCD3, SRRM1, CTNNB1, FLNB, TNFSF13B, CLDN18, RAB5B, ARL9, CACNA1F, PCBP1, ZMIZ1, TACC3, SFPQ, UGT2B15, SOS1, CDC37, CAMK1D, UBA52, PRG3, SLC25A40, ZNF773, ARPC1A, ADAMTS16, PSME1,
TESMIN, GLUL, CYB561, CDC5L, AGPAT2, TSTD2, TTLL4, ITPK1, PGM5, EIF2AK1, GYS2, TNP1, SOX18, MED19, DCLK3, OGT, PI4KA, OR4K17, FNDC3B, CNNM4, CAP1, DELEC1, NCS1, DMBX1, ACOX3,
LRP1B, CYP4A22, TSLP, SPTBN4, GJB1, PCDHB9, RPS4X

Decreased fitness (246):
PROC, NRP2, EVX1, RNF148, MMP8, ADH1A, LMO7, OXSR1, MINK1, P2RX4, SLC12A2, XBP1, LIPH, RBMS1, NUDT13, RNF17, PAX9, GJA5, H2AZ1, GPR151, CBX7, DCLRE1B, IMMP1L, PHF3, HOXB8,
BIRC2, OR8G5, ERCC8, RGS18, CAPN12, MAP3K21, HSD17B1, ADA2, PRKACG, MYH7, CDKL4, APOBEC3F, ATR, EPHB1, FAF2, CD99, HCN3, PTPRM, CAMK2G, STAMBPL1, MSMO1, SEPTIN3, CTSA, PMF1, TGIF2,
APEX1, ABLIM1, ZNF345, CLK2, BMAL1, MAT2B, PROKR2, P2RY10, TNNC2, PRMT1, PBK, LZIC, HIBADH, ADGRE5, MCHR1, IFNA6, PLA2G2A, IKZF4, UCHL3, AHCTF1, FADS6, ZNF860, ACTL8, ATM, SPINK2,
ADHFE1, RPS6KL1, ZFX, TBX5, USP49, ABL1, PCDHA8, GPAT4, FCGR1A, TNK2, ZNF257, PA2G4, CAP2, IMPACT, ZNF234, LHB, SLC9A2, DRD2, OR1B1, CTTN, CD302, OR2G3, GLUD2, LTBR, RGN,
HECTD2, ELAVL2, CYP3A4, HSD17B11, TPTE, NFKBIA, SNX2, ISL1, VANGL1, BATF, DUSP22, RNASE8, SETBP1, MYLK3, MNAT1, NDUFV2, CHI3L2, SNAPIN, ETFDH, ZBTB16, TPO, TCL1A, WDR90, ARID3A, YPEL2,
MAN2A2, UBE2J1, SLC27A6, TCEAL1, ECI2, TTC23, CBX2, RHBDL1, PRKAR2A, GARS1, OR51T1, HSDL2, STK3, PRF1, ABCA6, PPIA, TSPAN17, HNRNPA2B1, CBR1, TRPM2, CALB1, MYNN, NPC1, S100A10, SMPDL3B,
COTL1, IKBKG, ALDH1B1, MDM2, EPHA7, INSR, ZNF623, AANAT, STRN4, CRYBB2, IGF1R, PCDHAC1, WIF1, SLC10A6, HNRNPH1, PCDHA10, KDM4A, MGMT, MTMR1, TMEM9, GAP43, SAR1B, SLC6A7, MTNR1B, GNAI2,
DBNL, SNAPC1, HSF1, TESK2, TAAR6, ACP6, IFI30, USP17L5, SLC39A4, RGS16, ZEB2, INPP4B, ALG10B, CCND1, SGIP1, POC1B-GALNT4, DLL3, RBKS, ZNF805, TMEM209, PSTPIP2, PFKFB3, SNAPC3, CHD9, HNF4G,
RHBDD2, TNPO2, CITED2, AWAT2, LOC100506859, ZNF281, RNF39, BEGAIN, PM20D1, SLC5A3, IDH3B, PAPPA2, PPM1A, AKAP10, LDHB, RAB14, INSRR, ANXA4, HOMER2, MAP4K3, PREX1, IGSF8, TCEA3, ZNF322P1, RNF13,
H2BC3, CYP17A1, PRRG4, ACSL4, ZNF484, BARHL1, CCL26, MBD6, RHOQ, GUSBP1, OR52L1, USP17L3, GPR160, ISX, NUAK1, PCDHA4, JUNB, KCNN2, HSPA1A, EVPL, LALBA
